Phenotype: macrophthalmia
Species: Mus musculus
Database: Mouse Genome Informatics, Mammalian Phenotype annotations of single-gene genotypes
Description: increased average size of the eyes
Identifier: MP:0001296
Synonyms: big eyes; enlarged eyes; increased eye size; macrophthalamos
Parent terms: is a abnormal eye size
Child terms with annotated genes: buphthalmos (4)

Genes whose perturbation gives this phenotype (6):
- ec: ec/ec PMID:13969965
- Ednra (endothelin receptor type A): Ednra<m1Mhda>/Ednra<m1Mhda> PMID:27671791
- Ids (iduronate 2-sulfatase): Ids<tm1Eto>/Ids<tm1Eto> PMID:22704483
- Lmx1b (LIM homeobox transcription factor 1 beta): Lmx1b<Icst>/Lmx1b<+> PMID:11929848
- Mmp14 (matrix metallopeptidase 14 (membrane-inserted)): Mmp14<m1Btlr>/Mmp14<m1Btlr>
- Pitx2 (paired-like homeodomain transcription factor 2): Pitx2<egl1>/Pitx2<egl1>

Further genes annotated to more specific terms (3):
Bmp4, Col4a2, Col4a1
